microRNA set: WP707 DNA damage response
Species: Homo sapiens
Database: miEAA, miRWalk Pathways mature

microRNAs (213):
hsa-let-7a-5p, hsa-let-7b, hsa-let-7b-5p, hsa-let-7c, hsa-let-7c-5p, hsa-let-7d-5p, hsa-let-7e, hsa-let-7e-5p, hsa-let-7f-2-3p, hsa-let-7f-5p, hsa-let-7g-5p, hsa-let-7i, hsa-let-7i-5p, hsa-miR-1-3p, hsa-miR-100-5p, hsa-miR-101-3p, hsa-miR-101-5p, hsa-miR-103a-3p, hsa-miR-106a-5p, hsa-miR-106b-5p, hsa-miR-107, hsa-miR-10a-5p, hsa-miR-10b-5p, hsa-miR-122-5p, hsa-miR-1226-3p,
hsa-miR-1229-3p, hsa-miR-124-3p, hsa-miR-125a-5p, hsa-miR-125b-5p, hsa-miR-126-3p, hsa-miR-1260b, hsa-miR-128-3p, hsa-miR-1285-3p, hsa-miR-129-5p, hsa-miR-1303, hsa-miR-130b-3p, hsa-miR-132-3p, hsa-miR-133a-3p, hsa-miR-135a-5p, hsa-miR-137-3p, hsa-miR-138-5p, hsa-miR-142-3p, hsa-miR-143-3p, hsa-miR-145-5p, hsa-miR-146a-5p, hsa-miR-146b-5p, hsa-miR-148a-3p, hsa-miR-148b-3p, hsa-miR-149-3p, hsa-miR-149-5p,
hsa-miR-150-5p, hsa-miR-151a-3p, hsa-miR-155-5p, hsa-miR-15a-5p, hsa-miR-15b-5p, hsa-miR-16-1-3p, hsa-miR-16-5p, hsa-miR-17-5p, hsa-miR-181a-5p, hsa-miR-181b-5p, hsa-miR-182-5p, hsa-miR-183-5p, hsa-miR-185-5p, hsa-miR-186-5p, hsa-miR-18a-3p, hsa-miR-18a-5p, hsa-miR-18b-5p, hsa-miR-190a-5p, hsa-miR-191-5p, hsa-miR-192-5p, hsa-miR-193b-3p, hsa-miR-195-5p, hsa-miR-196a-5p, hsa-miR-197-3p, hsa-miR-19a-3p,
hsa-miR-19b-1-5p, hsa-miR-19b-3p, hsa-miR-200a-3p, hsa-miR-200b-3p, hsa-miR-200c-3p, hsa-miR-203a-3p, hsa-miR-205-5p, hsa-miR-206, hsa-miR-208a-3p, hsa-miR-208b-3p, hsa-miR-20a-5p, hsa-miR-20b-5p, hsa-miR-21-5p, hsa-miR-210-3p, hsa-miR-212-3p, hsa-miR-214-3p, hsa-miR-215-5p, hsa-miR-218-5p, hsa-miR-22-3p, hsa-miR-221-3p, hsa-miR-222-3p, hsa-miR-223-3p, hsa-miR-23b-3p, hsa-miR-24-3p, hsa-miR-25-3p,
hsa-miR-26a-5p, hsa-miR-26b-5p, hsa-miR-27a-3p, hsa-miR-27b-3p, hsa-miR-28-5p, hsa-miR-296-5p, hsa-miR-298, hsa-miR-299-5p, hsa-miR-29a-3p, hsa-miR-29b-3p, hsa-miR-29c-3p, hsa-miR-301a-3p, hsa-miR-302a-3p, hsa-miR-302b-3p, hsa-miR-302c-3p, hsa-miR-302d-3p, hsa-miR-30a-3p, hsa-miR-30a-5p, hsa-miR-30b-5p, hsa-miR-30d-5p, hsa-miR-31-5p, hsa-miR-3144-3p, hsa-miR-32-5p, hsa-miR-320a-3p, hsa-miR-320b,
hsa-miR-320c, hsa-miR-324-3p, hsa-miR-324-5p, hsa-miR-328-3p, hsa-miR-330-3p, hsa-miR-331-3p, hsa-miR-335-5p, hsa-miR-338-3p, hsa-miR-339-5p, hsa-miR-340-5p, hsa-miR-342-3p, hsa-miR-342-5p, hsa-miR-345-5p, hsa-miR-34a-5p, hsa-miR-34b-3p, hsa-miR-34b-5p, hsa-miR-34c-5p, hsa-miR-361-5p, hsa-miR-362-3p, hsa-miR-363-3p, hsa-miR-365a-3p, hsa-miR-372-3p, hsa-miR-373-3p, hsa-miR-374a-5p, hsa-miR-374b-5p,
hsa-miR-375-3p, hsa-miR-376a-3p, hsa-miR-378a-3p, hsa-miR-380-5p, hsa-miR-3929, hsa-miR-421, hsa-miR-423-3p, hsa-miR-423-5p, hsa-miR-424-5p, hsa-miR-425-5p, hsa-miR-429, hsa-miR-449a, hsa-miR-449b-5p, hsa-miR-449c-5p, hsa-miR-451a, hsa-miR-454-3p, hsa-miR-483-3p, hsa-miR-484, hsa-miR-485-5p, hsa-miR-503-5p, hsa-miR-504-5p, hsa-miR-505-3p, hsa-miR-505-5p, hsa-miR-515-3p, hsa-miR-519a-3p,
hsa-miR-519b-3p, hsa-miR-519c-3p, hsa-miR-519d-3p, hsa-miR-519e-3p, hsa-miR-520a-3p, hsa-miR-520b-3p, hsa-miR-520h, hsa-miR-572, hsa-miR-590-3p, hsa-miR-605-5p, hsa-miR-608, hsa-miR-612, hsa-miR-615-3p, hsa-miR-639, hsa-miR-654-3p, hsa-miR-657, hsa-miR-663a, hsa-miR-675-5p, hsa-miR-7-5p, hsa-miR-744-5p, hsa-miR-766-3p, hsa-miR-769-5p, hsa-miR-877-3p, hsa-miR-877-5p, hsa-miR-885-5p,
hsa-miR-9-5p, hsa-miR-92a-1-5p, hsa-miR-92a-3p, hsa-miR-93-3p, hsa-miR-93-5p, hsa-miR-940, hsa-miR-942-5p, hsa-miR-943, hsa-miR-96-5p, hsa-miR-98-5p, hsa-miR-99a-5p, hsa-miR-99b-3p, hsa-miR-99b-5p
